Organism: Homo sapiens
Source: Enrichr library Rummagene signatures
Set type: gene sets mined from supplementary tables of open-access papers
Resource: https://rummagene.com/

Labelled up (1080):
INMT, UCP2, SELPLG, GIMAP4, LCP1, NBEAL2, GTF2A1, GNAZ, KCNK3, PRSS3, TOLLIP, GPC1, CD5, TSC22D1, SPI1, ALDOC, B4GALNT1, SLPI, DRAM1, SLC30A3, MICU1, PBXIP1, CMC2, RNF220, BCDIN3D,
RXRA, MGLL, SEMA7A, CD28, ITPR2, CCR4, NATD1, SLC4A8, CAST, PCDH10, TMEM191C, GMFG, CAMP, PITHD1, TJP3, CXCL14, GABARAP, PON3, PLOD1, ASB8, UBE2M, NCOA6, RNF130, BTD, CHMP5,
HKDC1, HPCAL1, NEDD9, LMO2, CORO1A, CNOT6L, SLC6A2, RABGAP1L, SIKE1, GSTK1, COL4A1, PHF19, FGD6, FCER1G, CD47, VPS54, ATG5, ROGDI, ITGB2, SORT1, PGLYRP1, PRSS16, HMGXB4, NECTIN2, PTPRC,
NSMF, RNF14, LIN28A, DHRS11, ACTR1B, BIRC3, SP100, TUG1, CPEB4, RMDN1, EXD2, B4GALT6, RP9, CITED1, MAGED1, TSPAN17, TGM1, JMJD1C, ITFG1, PYGL, LRP1, RUNX1T1, EVI2B, SYNE1, ARHGAP27,
TGM2, ARSA, STK4, FRS3, PAX4, DAPK1, ATP7A, SYNGR1, PSG6, GABRB3, PDGFRB, OTUD7A, SUGCT, NUS1, PRSS1, PLP1, BCKDK, SIRT7, TLE6, AMZ2, LAMTOR4, RSU1, RBPMS2, RRBP1, NIN,
RHD, DHRS1, TULP4, RYR1, CFTR, CAPG, CNR1, PGAP6, UNC119, PRKAG1, CHERP, SMPDL3A, LAD1, CDH2, LAMB1, LGALS3, PRKCB, IRAK4, IDUA, ARHGAP4, SMIM14, SLC12A6, COL19A1, GRK2, SEC16B,
DCXR, SIGLEC6, NKAPL, SLAMF1, RAD17, BARHL1, CCPG1, VEGFA, CD52, TRAFD1, STX7, IL7, ADORA2B, PDLIM2, AP1S2, PSG3, TNK2, ADGRE1, MSR1, CLASP2, FLOT1, CCL8, TSPO, FCGR2A, HES6,
MED12L, ALDH3A1, SPATS2, PAG1, MST1R, NRROS, DGKA, MDM2, EPC1, CKM, PBX2, CCDC102A, MYCL, AOAH, LIMD2, EFNB1, ISCA2, GNPDA2, TBK1, BCL2L11, PPP2R5C, GP1BB, ENTPD1, LRP4, SLC6A17,
PTPRE, KCNE3, HPS3, GDPD3, GLCCI1, CUL1, ARHGAP10, SCAMP2, MAP1B, SELENBP1, FERMT3, NDN, SLC26A5, TTLL3, SYT6, RAPSN, CYRIB, ALDH3A2, MBOAT7, RPS6KA1, ANGPTL1, PRSS2, IL31RA, TESC, GNRHR,
CPD, TRAPPC2L, GLIPR1, CDH5, DEPDC7, CEP70, SYK, ACAD11, MED17, SKA2, PSG8, EVL, NR2C1, HIGD2A, TSHR, GRIA3, PLA2G15, AKAP12, TOB2, KRT80, SAMSN1, HACL1, TMEM141, CDKN1B, HOPX,
LRRK2, SELENOT, UBE2A, MIEN1, BMX, NLN, MYO7A, IDO1, SCML4, FDX1, MXI1, ATP6V0D1, SNRPD3, COL11A2, SLC25A37, HAPLN2, GRTP1, NR3C1, CEACAM5, KRT79, H3-3A, THEMIS2, SKIL, CACNG6, NFATC4,
COTL1, PI16, DERL1, RHOJ, PRKAR1B, ICOSLG, PSG1, HCLS1, PEX6, NEUROD4, HID1, ELOVL7, LMBRD1, GRK4, CROT, SEC61A2, TNFRSF13B, MFSD8, PLEK, SLC35D1, SORL1, IL33, ITGB5, BNIP3L, HNF4A,
RSRP1, GALNS, RAC1, CCR7, TSTD1, FHDC1, MYO1F, EPHA7, PPT1, ID2, RAD51C, STAU2, CPEB2, CEACAM6, PMAIP1, RUSC1, CTBS, ESYT1, CSF2RA, OMA1, NHERF2, UNC45A, ERBIN, CPB1, CD302,
GSR, TK2, ANKRD44, DGKG, INPP4A, MEFV, CD33, HEXB, SLC22A4, ADIPOR1, PHIP, BAD, RAB3D, CTSB, YPEL3, AIPL1, TPM4, RNASEK, CCDC80, CCND3, PSENEN, CTSA, TCHH, FGD4, ERBB3,
CTNNA1, COPZ2, HCFC1R1, PPCDC, IKBKB, FMO5, UEVLD, RAB29, ITGAM, RETREG2, RALB, POC1B-GALNT4, DNAJC10, SH3BGRL3, F10, VPS26B, SNAP23, HINT3, CEACAM1, KDM3A, PPP1R42, IFT57, PHF7, DMRTB1, CAMK2B,
PTGS1, RHOG, MEF2C, SLC11A1, NFKB1, BCKDHA, LATS2, ATF7IP, OSBPL9, CTSW, CYP24A1, MYOM1, PLD3, LMBR1, ARHGEF18, P2RX1, GALNT4, PTPRO, OSMR, H6PD, GNAS, TALDO1, IKZF4, HTATIP2, RASGRP4,
TMC2, CAPNS1, SLC1A1, AEN, PMM1, GLIS2, B3GALT4, OLFM1, KIF2A, BET1L, OLR1, JADE1, SLC38A10, TM6SF1, SCLY, MOGAT2, FBLN2, CDK16, PLEKHS1, STIM1, ABHD5, REV1, CILP2, PDLIM7, BROX,
GSN, SLC2A8, BIK, TXNDC5, SIGLEC14, DSP, PDE3A, CREB3L3, WBP2, NMNAT1, ABHD6, ADAM28, TMEM191B, PSG4, ARID3B, APLP2, SASH3, THBD, CCM2, COL5A3, MBD2, AEBP2, CERK, FBXO25, SMAGP,
ATP6V0E1, STAT1, L1CAM, DOK3, GRN, ARPC1B, PFKFB2, STBD1, TMC6, TMEM71, SGK3, SPECC1, PLXND1, SLC12A5, PRDX5, PTPN14, PNKP, CFP, FAM174B, TOR4A, OPRL1, MAP4K4, TMEM150A, PGD, FECH,
CAMK1, SLC9B1, ARL6IP4, KLF7, AKNA, ABCC2, RELL1, SHARPIN, PTPRM, DDX60, LIFR, DNASE1, ARRB2, SLC4A5, JMJD6, PARP4, SREBF1, SUV39H2, NUDT4, MYT1L, CSTB, HP1BP3, WIPF1, GAL3ST1, FUOM,
PPP2R5A, FMR1, PAX3, IGF2R, GBA1, KMT2C, GPSM3, PPP3CA, TCN2, TMEM151B, WNT11, GNG12, AGTRAP, WDR1, EVI2A, RGS19, ATP7B, TPD52L1, HOXA5, BHLHE40, CADM1, IL2RA, GRINA, EPS8L1, ANXA11,
NRG4, PHKA2, MBD1, PELI1, RS1, CD79B, FES, GLMP, HNRNPUL1, RFXANK, CLMP, APOBR, PXN, LAPTM5, CLEC6A, PFDN5, RNF5, EXOC4, PADI3, PCP4L1, CDK5R1, ABI1, CXCR4, KRTAP12-2, MRTFA,
DAGLB, ARHGAP45, ABR, STAT3, ADD3, KCTD11, CARHSP1, ATP6V1E1, FFAR2, HMGN1, PKIB, CTDSP1, ZDHHC8, CCNG2, MXD4, NR0B1, FYB1, TMEM9B, SOWAHC, DNAJC4, NDUFAF3, BRK1, ANKZF1, CDC42BPA, NDEL1,
ERBB4, HPR, NID2, CRYGS, ARHGDIB, SIPA1, FLOT2, PLEKHG5, PNPO, TXNIP, REEP3, CLDN15, TNFRSF18, SEMA4D, TTC14, AADAT, FBLN7, EIF4G3, ATP6V1F, PDE1B, MTFR2, HOXA3, MYCLP1, STXBP2, MYO15B,
SON, RAB43, MCEE, HOXC8, ARHGEF1, PPP1CB, VCAM1, UBLCP1, MAPRE3, PNRC2, OLFML2B, RAB4B, SLC13A3, ALDH3B1, CD177, SIRPA, NUB1, HCST, PSG7, DNAJB13, IRS2, TTC17, AVL9, DNMT3L, SGPP1,
EML5, SYNGR3, NEU1, RBM5, C8orf44-SGK3, NHERF4, ACTR3, DOCK8, SLC39A3, ARHGEF3, STAG3, CFLAR, APC2, PADI2, PCP2, SNX20, NR2E3, DPP7, MAPRE2, LY86, APRT, CNN2, UBE2W, FURIN, LGALS1,
SIGLEC5, SERTAD3, SLC66A3, GSTM2, ADI1, GLI1, CD82, FRYL, ARNT, BTG1, DCUN1D1, MSLN, TMEM51, PRG3, CDKN1C, SLC5A11, TLN1, ASF1B, KLF5, ANKRD28, ID1, MAP3K1, METTL27, ZYX, PTGR1,
FCGR2B, GLIS1, SMC4, TFPI2, VIM, TCF4, PRSS3P2, SLC31A2, CLIC1, ATOSB, MARVELD2, VPS11, AP1G2, TRPV2, ATP11B, CDC42, KLHDC2, PADI4, FHIP1B, RPS6KA2, PDPK1, SULT1C2, SLC1A3, PRLR, RHCE,
PILRB, BSCL2, DNM2, HACD4, GAB3, ASPA, OPRM1, APOC2, TYROBP, NIPBL, POU6F1, TINAGL1, SH3KBP1, ADGRG3, EBI3, PRRC1, ARPC5, ANXA5, PDE8A, NR5A1, HBP1, VAMP4, RNF157, WDR26, CMTM6,
PHYH, TAX1BP1, MAG, YIPF7, SH2D3C, NEK1, UGP2, IQGAP1, SLMAP, MKRN4P, FITM1, WASF3, TMEM179B, MAP3K14, TMEM47, SH3BP1, CEACAM7, CKLF, MSL1, MYO1G, OSBPL6, GNPDA1, ZCCHC14, EFHD1, PBX3,
FAM161A, IFI30, SP2, ALOX5AP, SHKBP1, LRRC61, FCGR2C, JARID2, RIOK3, NCF2, AFF1, MAN2B1, TMEM109, NHSL2, MICAL1, SLC46A1, DAPK2, PAQR7, STX2, CD44, PNLIPRP2, CCL13, EMC10, CITED2, CCL11,
CD244, RAC2, IL10RB, TAPBP, MYLK, PSG9, IFFO1, PDPK2P, SLC25A45, ELOVL3, NDFIP1, PITPNM1, UIMC1, ARAP3, CD37, ITGB7, NMB, PFN1, DSTN, DNAJC5, CHST12, TBCEL, PRR13, PTPRS, INPP5J,
SRXN1, HP, OSTF1, VAMP2, BIN3, KRTAP12-3, SETD4, MASP1, TMEM121B, SPATA13, AKIRIN1, CASQ2, KMT2E, RHOA, LAMTOR3, DLGAP5, MLF1, TUBB2A, ARSG, PIGC, TNRC6A, IRX5, BCAR1, LIMA1, ITGAE,
SLC22A8, S100A13, RHOU, DOP1B, ZC3H12C, ZBTB8A, PSTPIP2, MLLT1, CEP112, GABBR1, ELMO1, CGNL1, ACP2, MEIS1, HESX1, GDI1, LASP1, TMEM40, COL9A1, CD300LF, SH3BP5, CYBA, RNF19B, MKRN1, LAMP2,
SLC35A5, HIGD2B, TEP1, MANBA, PLD4, B3GNT8, ITM2B, MSRB1, MGST1, BAZ2B, RSBN1, LPAR1, SEC11C, CELF4, PPM1M, LAMTOR1, C1QTNF12, CHD7, FXYD1, EMP3, NAPSA, WDR20, ARID3A, DCX, ATP6V0A1,
ATP2A3, HOXA2, AMPD3, SATB2, SLAMF9, MYADM, CTSH, GYG1, HOXA10, CTNS, SLC25A25, UTRN, CD80, TGFBR1, CRTAC1, MYH9, ACTB, DEF8, PTBP3, MOB1A, NCAM1, GPSM2, KANSL1L, NCF4, RABGGTA,
GNGT1, ETS2, GPX3, RAP2B, CTC1, GDA, TNNT1, LIPA, IGF2BP3, COL1A1, CHPF, SHISA2, SCRN2, WAS, SAT1, ATP1B1, ATP1B2, TRIOBP, CORO1B, SLC52A2, ATCAY, SLC25A11, PLEKHG2, MAPK3, LTB4R,
CDC37L1, DYNLT5, NPTN, RASL12, MINDY1, PARP8, STAM, E2F3, RUNX2, SLA, DBNDD2, MAP3K3, CRLF2, RASL10A, H1-0, OXNAD1, RTP3, RDH14, GIT2, MMP15, PRSS21, H3-5, UBL3, CCR1, CMTM8,
FLNA, PLEKHA2, SIPA1L2, AVPR1A, ALDOA, WWC1, HIPK3, TM7SF3, PCYT1A, BLVRB, COG6, ELF1, TRIM59, SLC7A2, PLAGL2, TLR1, CBX8, HOXA7, STK10, CHFR, HPGD, CDS2, KHK, SKAP2, AMFR,
HMCES, MYL6B, USF2, LAMP1, FSCN1, VAMP1, LST1, ARHGEF28, PTPN6, CACNA1F, AP3M2, BLTP3B, CACNA2D2, CREBRF, PM20D1, FBXO9, LRRFIP1, POLD4, ACYP1, HOXA9, PARP3, VASP, HAGH, DOCK2, F5,
CD68, CDKN2C, CEMIP2, PGGHG, DDX4, CSRP2, RHOQ, DMC1, CNNM1, NCKAP1L, CEBPB, UBL7, EXOC6, WIPI1, RABGEF1, HSD17B11, PPP1R18, MAN2A1, PKDCC, RIPK4, PIK3C2A, IL15, ARPC4, FMR1NB, PNPLA7,
DNAJC18, HCK, DNAH8, YAF2, SLC52A1, CAMK1D, CD180, MYLIP, PKP3, MLLT10, GMIP, RRP36, ARID2, KDF1, SGIP1, RNF43, PFN2, FOXI1, SNAPC3, SRGAP3, PENK, UBA7, MBD6, PXMP4, GLIPR2,
SEMA4A, TNIP1, SRD5A3, XPC, MEOX1, MAFG, UBE3C, ARHGAP9, LYN, NQO2, JKAMP, NUCB2, ATP6V1A, SOCS6, GNS, SGCB, PPP4R3B, MYO1E, RREB1, PTDSS2, HNRNPA2B1, CATSPER2, NAGLU, LCP2, CCDC12,
RB1, SLU7, EDARADD, RGS14, HHEX

Set: PMC5551568-JEM 20161595 TableS1.xlsx-LGMP VS GMP UP-Table S1 List Of Genes Up-Regulated Comparing LGMPs With Normal GMPs P Adj 0 05
Study: PMC5551568
